hyperlipoproteinemia type V
Xenopus laevis, Alliance of Genome Resources disease annotations

A severe type of hyperlipidemia, sometimes familial, that is characterized by the elevation of both plasma CHYLOMICRONS and TRIGLYCERIDES contained in VERY-LOW-DENSITY LIPOPROTEINS. Type V hyperlipoproteinemia is often associated with DIABETES MELLITUS and is not caused by reduced LIPOPROTEIN LIPASE activity as in HYPERLIPOPROTEINEMIA TYPE I .

Identifier: DOID:1171
Synonyms: familial hyperlipoproteinemia type 5; familial hyperlipoproteinemia type V; Fredrickson type V lipaemia; hyperchylomicronemia late onset; Hyperchylomicronemia With Hyperprebetalipoproteinemia, Familial; Hyperlipemia, Combined Fat And Carbohydrate Induced
Parent terms: is a familial hyperlipidemia; is a Hypertriglyceridemia; is a Hyperlipoproteinemias
Evidence codes: IEA electronic annotation

Associated genes (2):
- apoa5.L (apolipoprotein A5 L homeolog): implicated via orthology, IEA based on APOA5 (Hsa)
- apoa5.S (apolipoprotein A5 S homeolog): implicated via orthology, IEA based on APOA5 (Hsa)
